Organism: Homo sapiens
Source: Harmonizome dataset HMDB Metabolites of Enzymes
Set type: metabolite
Association: protein-metabolite associations by manual literature curation
Measurement: association by literature curation

Genes (120):
AGK, AKAP13, ARAF, ARHGAP29, ARHGAP45, ARHGEF2, ARHGEF28, AWAT1, AWAT2, BRAF, CDC42BPA, CDC42BPB, CDC42BPG, CDIPT, CDS1, CDS2, CEL, CHN1, CHN2, CHPT1, CIT, DAGLA, DAGLB, DEF8, DGAT1,
DGAT2, DGAT2L6, DGKA, DGKB, DGKD, DGKE, DGKG, DGKH, DGKI, DGKK, DGKQ, DGKZ, GAL3ST1, GMIP, KSR1, KSR2, LIPC, LIPE, LIPF, LIPG, LPL, MOGAT1, MOGAT2, MOGAT3, MYO9A,
MYO9B, PCYT1A, PDZD8, PGS1, PITPNM1, PLCB1, PLCB2, PLCB3, PLCB4, PLCD1, PLCD3, PLCD4, PLCE1, PLCG1, PLCG2, PLCH1, PLCH2, PLCZ1, PLEKHM1, PLEKHM1P1, PLEKHM3, PLPP1, PLPP2, PLPP3, PNLIP,
PNLIPRP1, PNLIPRP2, PNLIPRP3, PNPLA2, PNPLA3, PNPLA4, PRKCA, PRKCB, PRKCD, PRKCE, PRKCG, PRKCH, PRKCI, PRKCQ, PRKCZ, PRKD1, PRKD2, PRKD3, RACGAP1, RAF1, RAPGEF2, RASGRP1, RASGRP2, RASGRP3, RASGRP4,
RASSF1, RASSF5, ROCK1, ROCK2, SGMS1, SGMS2, SNTG1, STAC, STAC2, STAC3, TNS2, TRPC3, TRPC6, TRPC7, UNC13A, UNC13B, UNC13C, VAV1, VAV2, VAV3

Gene list: DG(24:1(15Z)/20:3(8Z,11Z,14Z)/0:0)
Link: http://www.hmdb.ca/metabolites/HMDB07836
